Organism: Danio rerio
Source: FishEnrichr library GO Biological Process GeneRIF Predicted zscore
Set type: genes predicted for the term from their co-expression with genes already linked to it

Genes (101):
akap12b, apela, asb11, bmp2b, bmp7a, brd2a, ccnd1, ccne1, cdc25b, cdk9, cdt1, chd7, chrd, cnot8, crabp2b, ctcf, cyp26a1, ddx39ab, dhx16, dkc1, dkk1b, dvl2, efnb2b, eif4ebp3l, elavl1a,
elovl7b, esco2, etv4, etv5b, ezh2, fbl, foxh1, foxi1, ftr82, gdf3, grhl3, gsc, gspt1l, has2, hcfc1a, hdac1, her1, her5, her7, id1, irx7, kif7, klf17, lft1, lft2,
lpar2b, mapk14a, mxtx2, mych, ncaph, nipblb, nolc1, nucleolin, pcna, pip5k1aa, plrg1, pnrc2, pou5f3, prdm1a, prrc1, rac1a, rad21a, rap1aa, rarab, ror2, sae1, sall4, slc16a1b, slc43a1a, smad5,
smarca4a, smarcc1a, smo, snai1a, snu13b, snw1, sox11b, sox19a, sox3, sox32, sp5l, ssrp1a, stm, tbx16, tbxta, tcf3a, tdgf1, tp53, ttk, uhrf1, vangl2, vgll4l, vox, vrtn, wee1,
wnt11

Gene list: mesendoderm migration (GO:0090133)
